# thr308

Organism: Homo sapiens
Source: Harmonizome dataset GeneRIF Biological Term Annotations
Set type: biological term
Association: gene-biological term associations from literature-supported statements describing functions of genes
Measurement: association by literature curation

Genes (8):
AKT1, ST13, HSPA5, RPTOR, PDK1, A2M, SIRPA, PDPK1
